Organism: Homo sapiens
Source: miEAA, NPInter mature

microRNAs (2):
hsa-miR-19a-3p, hsa-miR-19b-1-5p

microRNA set: C19orf40
